Organism: Homo sapiens
Source: Gene Ontology annotations
Aspect: molecular function
Evidence codes: IBA biological aspect of ancestor; IDA direct assay; IEA electronic annotation; IMP mutant phenotype; IPI physical interaction; NAS non-traceable author statement; TAS traceable author statement

Genes annotated directly (12):
- CASP8AP2 (caspase 8 associated protein 2): enables, TAS PMID:10235259
- PIDD1: enables, TAS PMID:10825539
- RIPK1: enables, IPI with FAS PMID:7538908; IEA
- TMBIM1 (transmembrane BAX inhibitor motif containing 1): enables, IDA PMID:21107705
- MYD88 (MYD88 innate immune signal transduction adaptor): enables, TAS PMID:9374458
- FEM1B (fem-1 homolog B): enables, IMP PMID:10542291; NAS PMID:10623617
- EDA (ectodysplasin A): enables, IDA PMID:27144394; IPI with EDA2R PMID:27144394; IPI with EDAR PMID:27144394
- BID: enables, TAS PMID:8918887
- NOL3 (nucleolar protein 3): enables, IBA; IEA
- MADD: enables, TAS PMID:9115275
- FADD: enables, TAS PMID:7538907; IBA; IEA
- DAB2IP (DAB2 interacting protein): enables, IPI with UniProtKB:O19131 PMID:15310755

Genes annotated directly: enables, IEA (5):
BEX3, CASP3, CASP8, CFLAR, FASLG

Complexes and other annotated entities (1):
- cFLIP-CASP8-FADD complex: enables, IDA PMID:38710704

GO term: death receptor binding
Binding to a member of the death receptor (DR) family. The DR family falls within the tumor necrosis factor receptor superfamily and is characterized by a cytoplasmic region of ~80 residues termed the death domain (DD).
Identifier: GO:0005123
Parent terms: is a tumor necrosis factor receptor superfamily binding
Child terms with annotated genes: nerve growth factor receptor binding (1)
